Relations of Homo sapiens SUPT5H in MSigDB transcription factor motif sets, through Pathway Commons

SUPT5H has its expression controlled by ELK1; GABPA; GABPB2; REPIN1.